Organism: Caenorhabditis elegans
Source: Alliance of Genome Resources disease annotations
Evidence codes: IEA electronic annotation

Associated genes (1):
- egl-27 (Egg-laying defective protein 27;GATA-type domain-containing protein): implicated via orthology, IEA based on ATN1 (Hsa), Gug (Dme)

Disease: dentatorubral-pallidoluysian atrophy
An autosomal dominant cerebellar ataxia that has material basis in expansion of CAG triplet repeats (glutamine) encoding a polyglutamine tract in the atrophin-1 protein.
Identifier: DOID:0060162
Synonyms: ataxia, chorea, seizures, and dementia; DRPLA; Haw River syndrome; HRS; myoclonic epilepsy with choreoathetosis; Naito Oyanagi disease
Parent terms: is a autosomal dominant cerebellar ataxia; is a progressive myoclonus epilepsy
